Organism: Homo sapiens
Source: miEAA, NPInter precursor

microRNAs (1):
hsa-mir-1260b

microRNA set: PRMT3
